cytoplasmic translational initiation (GO:0002183)
Danio rerio, FishEnrichr library GO Biological Process GeneRIF

Set type: genes linked to the term through PubMed papers that mention both

Genes (13):
- esco2 (establishment of sister chromatid cohesion N-acetyltransferase 2)
- eif3ha (eukaryotic translation initiation factor 3, subunit H, a)
- dre-mir-430b-10 (microRNA 430b-10)
- mos (MOS proto-oncogene, serine/threonine kinase)
- sbds (SBDS ribosome maturation factor)
- mtor (mechanistic target of rapamycin kinase)
- ccnd1 (cyclin D1)
- pes1 (pescadillo ribosomal biogenesis factor 1)
- mef2ca (myocyte enhancer factor 2ca)
- rpl3 (ribosomal protein L3)
- dre-mir-430a-5 (microRNA 430a-5)
- rrm2b (ribonucleotide reductase M2 b)
- eif4ebp3l (eukaryotic translation initiation factor 4E binding protein 3, like)
